MCM2
Homo sapiens, miEAA, miRTarBase mature

microRNAs (10):
- hsa-miR-1-3p
- hsa-miR-1226-3p
- hsa-miR-1296-5p
- hsa-miR-145-5p
- hsa-miR-31-5p
- hsa-miR-34a-5p
- hsa-miR-423-3p
- hsa-miR-500a-5p
- hsa-miR-501-3p
- hsa-miR-615-3p
